# hsa-miR-2277-5p

Organism: Homo sapiens
Source: ENCORI (starBase), predicted sites supported by Argonaute CLIP-seq

Targets (125):
- AC093512.2
- ADCY9 (adenylate cyclase 9)
- AFDN (afadin, adherens junction formation factor)
- ALDOA (aldolase, fructose-bisphosphate A)
- ALG11 (ALG11 alpha-1,2-mannosyltransferase)
- AMOTL1 (angiomotin like 1)
- ARID1B (AT-rich interaction domain 1B)
- ASPNAT (aspartate N-acetyltransferase)
- ATP6V1B2 (ATPase H+ transporting V1 subunit B2)
- AZIN1 (antizyme inhibitor 1)
- BRI3BP (BRI3 binding protein)
- C11orf24 (chromosome 11 open reading frame 24)
- C8orf82 (chromosome 8 open reading frame 82)
- CALR (calreticulin)
- CAMK2N2 (calcium/calmodulin dependent protein kinase II inhibitor 2)
- CAMTA2 (calmodulin binding transcription activator 2)
- CASZ1 (castor zinc finger 1)
- CBARP (CACN subunit beta associated regulatory protein)
- CBX8 (chromobox 8)
- CELSR2 (cadherin EGF LAG seven-pass G-type receptor 2)
- CERS1 (ceramide synthase 1)
- CLDN4 (claudin 4)
- CMYA5 (cardiomyopathy associated 5)
- CRAMP1 (cramped chromatin regulator 1)
- CYB5R3 (cytochrome b5 reductase 3)
- DBN1 (drebrin 1)
- EGR3 (early growth response 3)
- EIF3F (eukaryotic translation initiation factor 3 subunit F)
- EMILIN1 (elastin microfibril interfacer 1)
- ENG (endoglin)
- ERF (ETS2 repressor factor)
- EXOSC6 (exosome component 6)
- FAM89B (family with sequence similarity 89 member B)
- FAT1 (FAT atypical cadherin 1)
- FNBP1 (formin binding protein 1)
- FOXQ1 (forkhead box Q1)
- GABPB2 (GA binding protein transcription factor subunit beta 2)
- GCOM1 (GCOM1, MYZAP-POLR2M combined locus)
- GDF1 (growth differentiation factor 1)
- GIT2 (GIT ArfGAP 2)
- GRN (granulin precursor)
- HELZ2 (helicase with zinc finger 2)
- HNRNPC (heterogeneous nuclear ribonucleoprotein C)
- HOXB2 (homeobox B2)
- ITM2B (integral membrane protein 2B)
- JADE2 (jade family PHD finger 2)
- JUN (Jun proto-oncogene, AP-1 transcription factor subunit)
- JUND (JunD proto-oncogene, AP-1 transcription factor subunit)
- KDM6B (lysine demethylase 6B)
- KLF16 (KLF transcription factor 16)
- KLHL32 (kelch like family member 32)
- LASP1 (LIM and SH3 protein 1)
- LDOC1 (LDOC1 regulator of NFKB signaling)
- LHFPL2 (LHFPL tetraspan subfamily member 2)
- LRRC1 (leucine rich repeat containing 1)
- LRRC14 (leucine rich repeat containing 14)
- LRRC45 (leucine rich repeat containing 45)
- MAFG (MAF bZIP transcription factor G)
- MEX3B (mex-3 RNA binding family member B)
- MIDEAS (mitotic deacetylase associated SANT domain protein)
- MKNK2 (MAPK interacting serine/threonine kinase 2)
- MRS2 (magnesium transporter MRS2)
- MTA1 (metastasis associated 1)
- NCOR2 (nuclear receptor corepressor 2)
- NFIC (nuclear factor I C)
- NFIX (nuclear factor I X)
- NMNAT2 (nicotinamide nucleotide adenylyltransferase 2)
- NRXN1 (neurexin 1)
- NUMA1 (nuclear mitotic apparatus protein 1)
- NUTF2 (nuclear transport factor 2)
- ONECUT2 (one cut homeobox 2)
- OXCT1 (3-oxoacid CoA-transferase 1)
- PAM (peptidylglycine alpha-amidating monooxygenase)
- PGS1 (phosphatidylglycerophosphate synthase 1)
- PHF20 (PHD finger protein 20)
- PIEZO1 (piezo type mechanosensitive ion channel component 1 (Er blood group))
- PITX1 (paired like homeodomain 1)
- PLD3 (phospholipase D family member 3)
- PLXNA1 (plexin A1)
- PLXND1 (plexin D1)
- PNPLA2 (patatin like domain 2, triacylglycerol lipase)
- POLR2M (RNA polymerase II subunit M)
- PRRX1 (paired related homeobox 1)
- PTMS (parathymosin)
- R3HDM1 (R3H domain containing 1)
- RAB35 (RAB35, member RAS oncogene family)
- RAB3B (RAB3B, member RAS oncogene family)
- RAB40C (RAB40C, member RAS oncogene family)
- RGS7BP (regulator of G protein signaling 7 binding protein)
- RPS16 (ribosomal protein S16)
- RPS6KB2 (ribosomal protein S6 kinase B2)
- RTF1 (RTF1 homolog, Paf1/RNA polymerase II complex component)
- SCAF4 (SR-related CTD associated factor 4)
- SCRT2 (scratch family transcriptional repressor 2)
- SEPTIN3 (septin 3)
- SH3GL1 (SH3 domain containing GRB2 like 1, endophilin A2)
- SLBP (stem-loop histone mRNA binding protein)
- SLC25A1 (solute carrier family 25 member 1)
- SLC43A2 (solute carrier family 43 member 2)
- SLC4A7 (solute carrier family 4 member 7)
- SLC6A15 (solute carrier family 6 member 15)
- SLX9 (SLX9 ribosome biogenesis factor)
- SOX12 (SRY-box transcription factor 12)
- SOX4 (SRY-box transcription factor 4)
- STEAP3 (STEAP3 metalloreductase)
- TADA2B (transcriptional adaptor 2B)
- TAF8 (TATA-box binding protein associated factor 8)
- TFAP2A (transcription factor AP-2 alpha)
- TFDP1 (transcription factor Dp-1)
- TGFB2 (transforming growth factor beta 2)
- TMEM151B (transmembrane protein 151B)
- TPRN (taperin)
- TRIM28 (tripartite motif containing 28)
- TSPAN13 (tetraspanin 13)
- TUBB6 (tubulin beta 6 class V)
- USP14 (ubiquitin specific peptidase 14)
- USP2 (ubiquitin specific peptidase 2)
- UTP14C (UTP14C small subunit processome component)
- WWTR1 (WW domain containing transcription regulator 1)
- YWHAQ (tyrosine 3-monooxygenase/tryptophan 5-monooxygenase activation protein theta)
- ZNF503 (zinc finger protein 503)
- ZNF512B (zinc finger protein 512B)
- ZNRD2 (zinc ribbon domain containing 2)
- ZXDC (ZXD family zinc finger C)
- ZYX (zyxin)
